Organism: Caenorhabditis elegans
Source: Gene Ontology annotations
Aspect: cellular component
Evidence codes: IBA biological aspect of ancestor

Genes annotated directly (2):
- snfc-5 (SWI/SNF Subunit INI1 DNA binding domain-containing protein): part of, IBA
- let-526 (ARID domain-containing protein): part of, IBA

GO term: nBAF complex
A SWI/SNF-type complex that is found in post-mitotic neurons, and in human contains actin and proteins encoded by the ARID1A/BAF250A or ARID1B/BAF250B, SMARCD1/BAF60A, SMARCD3/BAF60C, SMARCA2/BRM/BAF190B, SMARCA4/BRG1/BAF190A, SMARCB1/BAF47, SMARCC1/BAF155, SMARCE1/BAF57, SMARCC2/BAF170, DPF1/BAF45B, DPF3/BAF45C, ACTL6B/BAF53B genes. The nBAF complex along with CREST plays a role regulating the activity of genes essential for dendrite growth.
Identifier: GO:0071565
Parent terms: is a SWI/SNF superfamily-type complex
